Phenotype: Premature closure of fontanelles
Species: Homo sapiens
Database: Human Phenotype Ontology gene annotations
Description: Normally, the posterior and lateral fontanelles are obliterated by about six months after birth, the anterior fontanelle closes by about the middle of the second year. This term refers to the situation in which the fontanelles close at an inappropriately early time point.
Identifier: HP:0005458
Synonyms: Early closure of the fontanelles; Obliterated fontanelles; Premature fontanel closure
Parent terms: is a Abnormal fontanelle morphology
Child terms with annotated genes: Premature posterior fontanelle closure (1)

Genes with this phenotype in their diseases (2):
- ERCC1 (ERCC excision repair 1, endonuclease non-catalytic subunit): cerebrooculofacioskeletal syndrome 4 (OMIM:610758, 1/1)
- CTSD (cathepsin D): neuronal ceroid lipofuscinosis 10 (OMIM:610127)

Further genes annotated to more specific terms (1):
SIX2
